microRNA set: heme biosynthetic process (GO:0006783)
Species: Homo sapiens
Database: miEAA, GO Annotations indirect mature

microRNAs (418):
hsa-let-7a-5p, hsa-let-7b-5p, hsa-let-7c-5p, hsa-let-7d-5p, hsa-let-7e-5p, hsa-let-7f-5p, hsa-let-7g-5p, hsa-let-7i-5p, hsa-miR-1-3p, hsa-miR-100-5p, hsa-miR-101-3p, hsa-miR-106a-3p, hsa-miR-106b-5p, hsa-miR-10b-5p, hsa-miR-1180-5p, hsa-miR-1183, hsa-miR-1193, hsa-miR-1207-5p, hsa-miR-122-5p, hsa-miR-1224-3p, hsa-miR-1226-5p, hsa-miR-1237-5p, hsa-miR-124-3p, hsa-miR-1249-5p, hsa-miR-1252-3p,
hsa-miR-125a-3p, hsa-miR-1260b, hsa-miR-1262, hsa-miR-1270, hsa-miR-1295a, hsa-miR-1301-3p, hsa-miR-1303, hsa-miR-1304-3p, hsa-miR-1307-3p, hsa-miR-130a-3p, hsa-miR-130b-3p, hsa-miR-1323, hsa-miR-1343-5p, hsa-miR-142-3p, hsa-miR-143-5p, hsa-miR-144-3p, hsa-miR-145-5p, hsa-miR-147a, hsa-miR-153-3p, hsa-miR-15a-3p, hsa-miR-15b-5p, hsa-miR-16-5p, hsa-miR-17-5p, hsa-miR-181a-5p, hsa-miR-181b-5p,
hsa-miR-181c-5p, hsa-miR-181d-5p, hsa-miR-1827, hsa-miR-185-5p, hsa-miR-18a-3p, hsa-miR-1908-5p, hsa-miR-1909-3p, hsa-miR-192-5p, hsa-miR-193b-5p, hsa-miR-198, hsa-miR-199a-3p, hsa-miR-199a-5p, hsa-miR-199b-3p, hsa-miR-199b-5p, hsa-miR-19a-3p, hsa-miR-19b-3p, hsa-miR-202-3p, hsa-miR-203b-3p, hsa-miR-205-3p, hsa-miR-20a-5p, hsa-miR-20b-5p, hsa-miR-212-5p, hsa-miR-215-5p, hsa-miR-217-5p, hsa-miR-218-5p,
hsa-miR-221-5p, hsa-miR-222-3p, hsa-miR-222-5p, hsa-miR-223-5p, hsa-miR-24-3p, hsa-miR-25-3p, hsa-miR-25-5p, hsa-miR-2681-5p, hsa-miR-2682-5p, hsa-miR-297, hsa-miR-299-3p, hsa-miR-29b-2-5p, hsa-miR-301a-3p, hsa-miR-301b-3p, hsa-miR-302a-3p, hsa-miR-302b-3p, hsa-miR-302c-3p, hsa-miR-302c-5p, hsa-miR-302d-3p, hsa-miR-302e, hsa-miR-30a-3p, hsa-miR-30a-5p, hsa-miR-30c-5p, hsa-miR-30d-3p, hsa-miR-30e-3p,
hsa-miR-31-5p, hsa-miR-3121-5p, hsa-miR-3129-5p, hsa-miR-3135b, hsa-miR-3136-5p, hsa-miR-3137, hsa-miR-3143, hsa-miR-3152-3p, hsa-miR-3157-5p, hsa-miR-3160-5p, hsa-miR-3165, hsa-miR-3170, hsa-miR-3179, hsa-miR-3194-5p, hsa-miR-324-3p, hsa-miR-33b-3p, hsa-miR-342-5p, hsa-miR-34a-5p, hsa-miR-34b-5p, hsa-miR-34c-5p, hsa-miR-3606-3p, hsa-miR-361-5p, hsa-miR-3612, hsa-miR-3613-5p, hsa-miR-3616-3p,
hsa-miR-3617-5p, hsa-miR-3651, hsa-miR-3652, hsa-miR-3662, hsa-miR-3663-5p, hsa-miR-3665, hsa-miR-3666, hsa-miR-3672, hsa-miR-3688-5p, hsa-miR-369-3p, hsa-miR-370-5p, hsa-miR-3714, hsa-miR-371a-3p, hsa-miR-371b-3p, hsa-miR-372-3p, hsa-miR-373-3p, hsa-miR-374a-5p, hsa-miR-374b-5p, hsa-miR-375-3p, hsa-miR-377-5p, hsa-miR-378a-5p, hsa-miR-3912-5p, hsa-miR-3924, hsa-miR-3927-3p, hsa-miR-3934-5p,
hsa-miR-3935, hsa-miR-3942-3p, hsa-miR-411-5p, hsa-miR-421, hsa-miR-423-3p, hsa-miR-4257, hsa-miR-4265, hsa-miR-4267, hsa-miR-4269, hsa-miR-4272, hsa-miR-4284, hsa-miR-4287, hsa-miR-4292, hsa-miR-4295, hsa-miR-4296, hsa-miR-4297, hsa-miR-4308, hsa-miR-432-3p, hsa-miR-4322, hsa-miR-4423-5p, hsa-miR-4430, hsa-miR-4436b-3p, hsa-miR-4439, hsa-miR-4447, hsa-miR-4458,
hsa-miR-4469, hsa-miR-4470, hsa-miR-4472, hsa-miR-448, hsa-miR-4480, hsa-miR-4485-5p, hsa-miR-4488, hsa-miR-449a, hsa-miR-449b-5p, hsa-miR-449c-5p, hsa-miR-4500, hsa-miR-4506, hsa-miR-4510, hsa-miR-4514, hsa-miR-4519, hsa-miR-4524a-3p, hsa-miR-4534, hsa-miR-4536-5p, hsa-miR-4537, hsa-miR-454-3p, hsa-miR-4540, hsa-miR-455-3p, hsa-miR-4632-5p, hsa-miR-4634, hsa-miR-4635,
hsa-miR-4638-5p, hsa-miR-4640-5p, hsa-miR-4645-5p, hsa-miR-4651, hsa-miR-4664-5p, hsa-miR-4666b, hsa-miR-4668-5p, hsa-miR-4673, hsa-miR-4676-5p, hsa-miR-4680-5p, hsa-miR-4685-3p, hsa-miR-4692, hsa-miR-4695-3p, hsa-miR-4697-5p, hsa-miR-4698, hsa-miR-4701-3p, hsa-miR-4708-3p, hsa-miR-4709-5p, hsa-miR-4710, hsa-miR-4717-3p, hsa-miR-4717-5p, hsa-miR-4721, hsa-miR-4726-3p, hsa-miR-4726-5p, hsa-miR-4736,
hsa-miR-4738-3p, hsa-miR-4740-3p, hsa-miR-4742-5p, hsa-miR-4757-5p, hsa-miR-4763-3p, hsa-miR-4764-5p, hsa-miR-4766-5p, hsa-miR-4772-3p, hsa-miR-4781-3p, hsa-miR-4803, hsa-miR-484, hsa-miR-5002-3p, hsa-miR-500b-3p, hsa-miR-504-3p, hsa-miR-505-5p, hsa-miR-506-3p, hsa-miR-508-5p, hsa-miR-509-3p, hsa-miR-5100, hsa-miR-513a-3p, hsa-miR-513c-3p, hsa-miR-515-3p, hsa-miR-519a-3p, hsa-miR-519b-3p, hsa-miR-519c-3p,
hsa-miR-519d-3p, hsa-miR-519d-5p, hsa-miR-519e-3p, hsa-miR-520a-3p, hsa-miR-520a-5p, hsa-miR-520b-3p, hsa-miR-520c-3p, hsa-miR-520d-3p, hsa-miR-520e-3p, hsa-miR-522-3p, hsa-miR-525-5p, hsa-miR-526b-5p, hsa-miR-545-5p, hsa-miR-548av-5p, hsa-miR-548c-3p, hsa-miR-548k, hsa-miR-548n, hsa-miR-548o-3p, hsa-miR-548u, hsa-miR-556-3p, hsa-miR-5581-5p, hsa-miR-5582-3p, hsa-miR-559, hsa-miR-564, hsa-miR-567,
hsa-miR-5692b, hsa-miR-5692c, hsa-miR-5693, hsa-miR-5698, hsa-miR-5704, hsa-miR-574-5p, hsa-miR-575, hsa-miR-577, hsa-miR-578, hsa-miR-589-5p, hsa-miR-592, hsa-miR-597-5p, hsa-miR-6073, hsa-miR-608, hsa-miR-6082, hsa-miR-6086, hsa-miR-6127, hsa-miR-6129, hsa-miR-6130, hsa-miR-6131, hsa-miR-6133, hsa-miR-615-3p, hsa-miR-619-5p, hsa-miR-620, hsa-miR-624-3p,
hsa-miR-627-5p, hsa-miR-640, hsa-miR-641, hsa-miR-643, hsa-miR-6499-3p, hsa-miR-650, hsa-miR-6501-5p, hsa-miR-6504-3p, hsa-miR-6506-5p, hsa-miR-6514-5p, hsa-miR-6516-5p, hsa-miR-652-3p, hsa-miR-658, hsa-miR-663a, hsa-miR-6715b-5p, hsa-miR-6721-5p, hsa-miR-6722-3p, hsa-miR-6735-5p, hsa-miR-6736-3p, hsa-miR-6736-5p, hsa-miR-6737-5p, hsa-miR-6741-3p, hsa-miR-6742-5p, hsa-miR-6744-3p, hsa-miR-6747-5p,
hsa-miR-6748-5p, hsa-miR-6759-5p, hsa-miR-6760-5p, hsa-miR-6762-5p, hsa-miR-6778-3p, hsa-miR-6782-5p, hsa-miR-6787-3p, hsa-miR-6787-5p, hsa-miR-6790-3p, hsa-miR-6791-5p, hsa-miR-6793-5p, hsa-miR-6795-3p, hsa-miR-6796-5p, hsa-miR-6797-5p, hsa-miR-6807-3p, hsa-miR-6808-5p, hsa-miR-6809-5p, hsa-miR-6812-3p, hsa-miR-6812-5p, hsa-miR-6813-3p, hsa-miR-6817-3p, hsa-miR-6818-5p, hsa-miR-6819-3p, hsa-miR-6819-5p, hsa-miR-6821-3p,
hsa-miR-6826-3p, hsa-miR-6827-5p, hsa-miR-6831-5p, hsa-miR-6832-5p, hsa-miR-6838-3p, hsa-miR-6838-5p, hsa-miR-6845-3p, hsa-miR-6845-5p, hsa-miR-6846-5p, hsa-miR-6848-5p, hsa-miR-6855-5p, hsa-miR-6858-3p, hsa-miR-6864-3p, hsa-miR-6864-5p, hsa-miR-6866-5p, hsa-miR-6867-3p, hsa-miR-6867-5p, hsa-miR-6869-5p, hsa-miR-6873-3p, hsa-miR-6877-3p, hsa-miR-6878-3p, hsa-miR-6879-5p, hsa-miR-6880-3p, hsa-miR-6885-3p, hsa-miR-6887-3p,
hsa-miR-6890-3p, hsa-miR-6890-5p, hsa-miR-6892-3p, hsa-miR-6893-5p, hsa-miR-7110-3p, hsa-miR-7112-5p, hsa-miR-7113-3p, hsa-miR-7114-3p, hsa-miR-7153-3p, hsa-miR-7158-3p, hsa-miR-7158-5p, hsa-miR-7161-5p, hsa-miR-744-3p, hsa-miR-7515, hsa-miR-764, hsa-miR-7843-5p, hsa-miR-7855-5p, hsa-miR-8054, hsa-miR-8055, hsa-miR-8056, hsa-miR-8057, hsa-miR-8062, hsa-miR-8063, hsa-miR-8066, hsa-miR-8073,
hsa-miR-8081, hsa-miR-8082, hsa-miR-877-5p, hsa-miR-888-5p, hsa-miR-891a-3p, hsa-miR-924, hsa-miR-92a-3p, hsa-miR-92b-3p, hsa-miR-93-5p, hsa-miR-935, hsa-miR-936, hsa-miR-937-3p, hsa-miR-937-5p, hsa-miR-939-5p, hsa-miR-940, hsa-miR-943, hsa-miR-98-5p, hsa-miR-99a-5p
